SSU72 (Saccharomyces cerevisiae): relations recorded in curated interaction databases

SSU72 interacts with CCR4 (BioGRID) [PMID 29158339]; CHL1 (BioGRID) [PMID 12704082]; CLP1 (IntAct/BioGRID) [PMID 16429126, 21993299]; IMD2 (IntAct) [PMID 16429126]; PCF11 (IntAct/BioGRID) [PMID 12704082, 16429126]; RPL13A (IntAct) [PMID 16429126]; TAF2 (BioGRID) [PMID 12052880].
SSU72 is affected by magnesium(2+) (IntAct) [PMID 14681455]; manganese(2+) (IntAct) [PMID 14681455]; zinc(2+) (IntAct) [PMID 14681455].